# AFT-II

Organism: Homo sapiens
Source: DGIdb

Targets (6):
- SCN1A (sodium voltage-gated channel alpha subunit 1): inhibitor; GuideToPharmacology
- SCN2A (sodium voltage-gated channel alpha subunit 2): inhibitor; GuideToPharmacology
- SCN3A (sodium voltage-gated channel alpha subunit 3): inhibitor; GuideToPharmacology
- SCN4A (sodium voltage-gated channel alpha subunit 4): inhibitor; GuideToPharmacology
- SCN5A (sodium voltage-gated channel alpha subunit 5): inhibitor; GuideToPharmacology
- SCN8A (sodium voltage-gated channel alpha subunit 8): inhibitor; GuideToPharmacology
